Alport syndrome 2
Homo sapiens, Rat Genome Database disease ontology annotations

An Alport syndrome that has material basis in homozygous or compound heterozygous mutation in the COL4A3 or the COL4A4 gene, both of which map to chromosome 2q.

Identifier: DOID:0110033
Synonyms: Alport syndrome 2, autosomal recessive; Alport syndrome type 2; ATS2; autosomal recessive Alport syndrome
Parent terms: is a autosomal recessive disease; is a Alport syndrome
Evidence codes: EXP inferred from experiment; IAGP association of genotype and phenotype; ISO sequence orthology; ISS sequence or structural similarity

Genes annotated directly (5):
- CACNA1D (calcium voltage-gated channel subunit alpha1 D): IAGP from ClinVar PMID:25741868
- CCR1 (C-C motif chemokine receptor 1): ISO PMID:15716328
- COL4A3 (collagen type IV alpha 3 chain): IAGP from ClinVar; IAGP from ClinVar PMID:23297803; IAGP from ClinVar PMID:24033266; 2 more
- COL4A4 (collagen type IV alpha 4 chain): EXP from CTD; IAGP from ClinVar; IAGP from OMIM; 26 more
- MPV17 (mitochondrial inner membrane protein MPV17): ISS from MouseDO
